anogenital venereal wart
Rattus norvegicus, Alliance of Genome Resources disease annotations

A viral infectious disease that results in infection located in skin of vagina, cervix, uterus, anus, penis, scrotum, mouth, or throat, has material basis in human papillomaviruses (types 6 and 11), which are transmitted by direct contact with the skin during oral, genital, or anal sex with an infected partner. The infection has symptom anogenital warts.

Identifier: DOID:11168
Synonyms: anogenital human papilloma virus infectious disease; anogenital warts; condyloma acuminatum; Condylomata Acuminata; Genital Wart; Genital Warts
Parent terms: is a vaginal disease; is a penile disease; is a anus disease; is a skin papilloma; is a Viral Sexually Transmitted Diseases
Evidence codes: IEA electronic annotation

Associated genes (34):
- Ccl20 (C-C motif chemokine ligand 20): marker via orthology, IEA based on CCL20 (Hsa)
- Ctla4 (cytotoxic T-lymphocyte-associated protein 4): marker via orthology, IEA based on CTLA4 (Hsa)
- Foxp3 (forkhead box P3): marker via orthology, IEA based on FOXP3 (Hsa)
- Ifna12l (interferon alpha 12 like): marker via orthology, IEA based on IFNA6 (Hsa)
- Ifna4 (interferon, alpha 4): marker via orthology, IEA based on IFNA6 (Hsa)
- Ifna4l1 (interferon, alpha 4 like 1): marker via orthology, IEA based on IFNA6 (Hsa)
- Ifna5 (interferon, alpha 5): marker via orthology, IEA based on IFNA6 (Hsa)
- Il10 (interleukin 10): marker via orthology, IEA based on IL10 (Hsa)
- Il12b (interleukin 12B): marker via orthology, IEA based on IL12B (Hsa)
- Il2 (interleukin 2): marker via orthology, IEA based on IL2 (Hsa)
- Il21 (interleukin 21): marker via orthology, IEA based on IL21 (Hsa)
- Il4 (interleukin 4): marker via orthology, IEA based on IL4 (Hsa)
- Il6 (interleukin 6): marker via orthology, IEA based on IL6 (Hsa)
- Klrk1 (killer cell lectin like receptor K1): marker via orthology, IEA based on KLRK1 (Hsa)
- LOC120103158 (interferon alpha-12-like): marker via orthology, IEA based on IFNA6 (Hsa)
- LOC120103159 (interferon alpha-12-like): marker via orthology, IEA based on IFNA6 (Hsa)
- LOC120103160 (interferon alpha-12-like): marker via orthology, IEA based on IFNA6 (Hsa)
- LOC120103161 (interferon alpha-12-like): marker via orthology, IEA based on IFNA6 (Hsa)
- LOC120103162 (interferon alpha-1-like): marker via orthology, IEA based on IFNA6 (Hsa)
- Myd88 (MYD88, innate immune signal transduction adaptor): marker via orthology, IEA based on MYD88 (Hsa)
- Ncr1 (natural cytotoxicity triggering receptor 1): marker via orthology, IEA based on NCR1 (Hsa)
- Pdcd1 (programmed cell death 1): marker via orthology, IEA based on PDCD1 (Hsa)
- Ptpn11 (protein tyrosine phosphatase, non-receptor type 11): marker via orthology, IEA based on PTPN11 (Hsa)
- Ptpn6 (protein tyrosine phosphatase, non-receptor type 6): marker via orthology, IEA based on PTPN6 (Hsa)
- Serpinf1 (serpin family F member 1): marker via orthology, IEA based on SERPINF1 (Hsa)
- Tgfb1 (transforming growth factor, beta 1): marker via orthology, IEA based on TGFB1 (Hsa)
- Tlr2 (toll-like receptor 2): marker via orthology, IEA based on TLR2 (Hsa)
- Tlr3 (toll-like receptor 3): marker via orthology, IEA based on TLR3 (Hsa)
- Tlr4 (toll-like receptor 4): marker via orthology, IEA based on TLR4 (Hsa)
- Tlr7 (toll-like receptor 7): marker via orthology, IEA based on TLR7 (Hsa)
- Tlr8 (toll-like receptor 8): marker via orthology, IEA based on TLR8 (Hsa)
- Tlr9 (toll-like receptor 9): marker via orthology, IEA based on TLR9 (Hsa)
- Tnf (tumor necrosis factor): marker via orthology, IEA based on TNF (Hsa)
- Tnfrsf18 (TNF receptor superfamily member 18): marker via orthology, IEA based on TNFRSF18 (Hsa)
